Gene set: UDP-N-acetyl-alpha-D-galactosamine
Species: Homo sapiens
Database: Harmonizome dataset HMDB Metabolites of Enzymes
Description: A UDP-N-acetyl-D-galactosamine in which the anomeric centre of the galactosamine moiety has alpha-configuration. (Chemical Entities of Biological Interest Ontology, CHEBI_67168)
Link: http://www.hmdb.ca/metabolites/HMDB60522
Set type: metabolite
Association: protein-metabolite associations by manual literature curation
Measurement: association by literature curation

Genes (26):
- GALNT6 (polypeptide N-acetylgalactosaminyltransferase 6)
- GALNT14 (polypeptide N-acetylgalactosaminyltransferase 14)
- GALNT1 (polypeptide N-acetylgalactosaminyltransferase 1)
- GALNT9 (polypeptide N-acetylgalactosaminyltransferase 9)
- CHPF (chondroitin polymerizing factor)
- B4GALNT4 (beta-1,4-N-acetyl-galactosaminyltransferase 4)
- GALNT11 (polypeptide N-acetylgalactosaminyltransferase 11)
- GALNT13 (polypeptide N-acetylgalactosaminyltransferase 13)
- UAP1 (UDP-N-acetylglucosamine pyrophosphorylase 1)
- GALNT10 (polypeptide N-acetylgalactosaminyltransferase 10)
- GALNT18 (polypeptide N-acetylgalactosaminyltransferase 18)
- GALNT16 (polypeptide N-acetylgalactosaminyltransferase 16)
- B4GALNT3 (beta-1,4-N-acetyl-galactosaminyltransferase 3)
- GALNT4 (polypeptide N-acetylgalactosaminyltransferase 4)
- CHSY1 (chondroitin sulfate synthase 1)
- GALNTL6 (polypeptide N-acetylgalactosaminyltransferase like 6)
- B4GALNT1 (beta-1,4-N-acetyl-galactosaminyltransferase 1)
- GALNT15 (polypeptide N-acetylgalactosaminyltransferase 15)
- GALNT12 (polypeptide N-acetylgalactosaminyltransferase 12)
- GALNT3 (polypeptide N-acetylgalactosaminyltransferase 3)
- GALNT8 (polypeptide N-acetylgalactosaminyltransferase 8)
- GALNT2 (polypeptide N-acetylgalactosaminyltransferase 2)
- B3GALNT1 (beta-1,3-N-acetylgalactosaminyltransferase 1 (Globoside blood group))
- CHSY3 (chondroitin sulfate synthase 3)
- GALNT17 (polypeptide N-acetylgalactosaminyltransferase 17)
- GALNT5 (polypeptide N-acetylgalactosaminyltransferase 5)
